Organism: Nakaseomyces glabratus CBS 138
Source: Gene Ontology annotations
Aspect: cellular component
Evidence codes: IEA electronic annotation

Genes annotated directly (1):
- CKA2: part of, IEA

GO term: protein kinase CK2 complex
A protein complex that possesses protein serine/threonine kinase activity, and contains two catalytic alpha subunits and two regulatory beta subunits. Protein kinase CK2 complexes are found in nearly every subcellular compartment, and can phosphorylate many protein substrates in addition to casein.
Identifier: GO:0005956
Synonyms: casein kinase II complex
Parent terms: is a intracellular protein-containing complex; is a serine/threonine protein kinase complex
